regulation of Wnt signaling pathway (GO:0030111)
Drosophila melanogaster, FlyEnrichr library GO Biological Process GeneRIF Predicted zscore

Set type: genes predicted for the term from their co-expression with genes already linked to it

Genes (51):
grh, Tollo, Fas3, fz, heph, pon, EcR, crb, Inx3, jing, ec, Inx2, bowl, pod1, ogre, uif, hbs, 18w, ft, rump, emc, ds, ihog, wde, pzg,
N, dlp, CBP, Delta, ci, Wnt5, sdk, Toll-7, Psi, CtBP, shg, ed, Sema2b, Dlish, exd, psq, trn, en, esn, fz2, fj, wg, drl, PlexB, Nrx-IV,
sinu
